Organism: Sus scrofa
Source: Gene Ontology annotations
Aspect: biological process
Evidence codes: IBA biological aspect of ancestor; IEA electronic annotation

Genes annotated directly (1):
- SPATA18 (spermatogenesis associated 18): involved in, IBA; IEA

GO term: mitophagy by internal vacuole formation
The process in which cells degrade mitochondria by inducing a vacuole-like structure which directly engulfs and degrades the unhealthy mitochondria by accumulating lysosomes.
Identifier: GO:0035695
Parent terms: is a autophagy of mitochondrion
